Organism: Mus musculus
Source: miEAA, KEGG mature

microRNAs (189):
mmu-let-7b-5p, mmu-miR-101a-3p, mmu-miR-103-3p, mmu-miR-105, mmu-miR-106a-5p, mmu-miR-106b-5p, mmu-miR-107-3p, mmu-miR-10b-5p, mmu-miR-1187, mmu-miR-1192, mmu-miR-1198-5p, mmu-miR-1199-5p, mmu-miR-122-5p, mmu-miR-124-3p, mmu-miR-125a-5p, mmu-miR-125b-5p, mmu-miR-126a-3p, mmu-miR-126a-5p, mmu-miR-128-3p, mmu-miR-129-5p, mmu-miR-132-3p, mmu-miR-133a-3p, mmu-miR-135a-2-3p, mmu-miR-136-5p, mmu-miR-138-5p,
mmu-miR-143-3p, mmu-miR-145a-5p, mmu-miR-148a-3p, mmu-miR-149-5p, mmu-miR-150-5p, mmu-miR-151-5p, mmu-miR-155-5p, mmu-miR-15a-5p, mmu-miR-16-5p, mmu-miR-17-5p, mmu-miR-181a-5p, mmu-miR-182-5p, mmu-miR-185-5p, mmu-miR-1896, mmu-miR-1897-5p, mmu-miR-1898, mmu-miR-1927, mmu-miR-1936, mmu-miR-1958, mmu-miR-195a-5p, mmu-miR-1971, mmu-miR-1981-5p, mmu-miR-1983, mmu-miR-199a-3p, mmu-miR-19b-3p,
mmu-miR-1a-3p, mmu-miR-1b-5p, mmu-miR-203-3p, mmu-miR-206-3p, mmu-miR-208a-3p, mmu-miR-208a-5p, mmu-miR-208b-3p, mmu-miR-20a-5p, mmu-miR-212-3p, mmu-miR-214-3p, mmu-miR-2183, mmu-miR-21a-5p, mmu-miR-223-3p, mmu-miR-224-5p, mmu-miR-23a-3p, mmu-miR-24-3p, mmu-miR-26a-5p, mmu-miR-27a-3p, mmu-miR-27b-3p, mmu-miR-291a-3p, mmu-miR-291b-3p, mmu-miR-294-3p, mmu-miR-295-3p, mmu-miR-296-3p, mmu-miR-297a-5p,
mmu-miR-297b-3p, mmu-miR-29b-1-5p, mmu-miR-29b-3p, mmu-miR-29c-3p, mmu-miR-301b-3p, mmu-miR-302a-3p, mmu-miR-302b-3p, mmu-miR-302d-3p, mmu-miR-3064-5p, mmu-miR-3074-2-3p, mmu-miR-3085-3p, mmu-miR-3086-3p, mmu-miR-3088-3p, mmu-miR-3095-5p, mmu-miR-30a-5p, mmu-miR-30c-5p, mmu-miR-30e-5p, mmu-miR-3110-5p, mmu-miR-320-3p, mmu-miR-324-3p, mmu-miR-329-3p, mmu-miR-335-5p, mmu-miR-340-5p, mmu-miR-342-3p, mmu-miR-342-5p,
mmu-miR-344d-3p, mmu-miR-344e-3p, mmu-miR-344f-3p, mmu-miR-345-3p, mmu-miR-3473a, mmu-miR-34a-3p, mmu-miR-34a-5p, mmu-miR-34b-5p, mmu-miR-351-5p, mmu-miR-362-3p, mmu-miR-362-5p, mmu-miR-369-3p, mmu-miR-374b-5p, mmu-miR-374c-5p, mmu-miR-376b-3p, mmu-miR-377-3p, mmu-miR-378a-3p, mmu-miR-381-3p, mmu-miR-3965, mmu-miR-3971, mmu-miR-410-3p, mmu-miR-412-3p, mmu-miR-425-5p, mmu-miR-433-3p, mmu-miR-449a-5p,
mmu-miR-451a, mmu-miR-463-3p, mmu-miR-466a-3p, mmu-miR-466a-5p, mmu-miR-466b-3p, mmu-miR-466c-3p, mmu-miR-466d-3p, mmu-miR-466e-3p, mmu-miR-466e-5p, mmu-miR-466f-3p, mmu-miR-466h-5p, mmu-miR-466i-3p, mmu-miR-466j, mmu-miR-466l-3p, mmu-miR-466m-3p, mmu-miR-466m-5p, mmu-miR-466n-3p, mmu-miR-466o-3p, mmu-miR-466p-3p, mmu-miR-466p-5p, mmu-miR-466q, mmu-miR-467a-5p, mmu-miR-467f, mmu-miR-467g, mmu-miR-491-5p,
mmu-miR-495-3p, mmu-miR-499-5p, mmu-miR-5101, mmu-miR-511-3p, mmu-miR-5110, mmu-miR-5116, mmu-miR-5125, mmu-miR-5127, mmu-miR-539-3p, mmu-miR-539-5p, mmu-miR-547-3p, mmu-miR-590-5p, mmu-miR-615-5p, mmu-miR-669a-3-3p, mmu-miR-669a-3p, mmu-miR-669b-5p, mmu-miR-669f-3p, mmu-miR-669m-3p, mmu-miR-669m-5p, mmu-miR-669o-3p, mmu-miR-677-5p, mmu-miR-692, mmu-miR-697, mmu-miR-703, mmu-miR-706,
mmu-miR-709, mmu-miR-717, mmu-miR-741-3p, mmu-miR-758-3p, mmu-miR-7a-1-3p, mmu-miR-7a-2-3p, mmu-miR-7b-5p, mmu-miR-873a-5p, mmu-miR-875-3p, mmu-miR-876-5p, mmu-miR-878-5p, mmu-miR-882, mmu-miR-9-5p, mmu-miR-93-5p

microRNA set: Non-small cell lung cancer
